Organism: Mus musculus
Source: miEAA, NPInter mature

microRNAs (8):
mmu-miR-141-3p mmu-miR-1894-3p mmu-miR-1966-5p mmu-miR-200a-3p mmu-miR-302b-3p mmu-miR-302c-3p mmu-miR-505-3p mmu-miR-669b-5p

microRNA set: Suv39h2
